GO term: Wnt receptor activity
Species: Drosophila melanogaster
Database: Gene Ontology annotations
Description: Combining with a Wnt protein and transmitting the signal across the plasma membrane to initiate a change in cell activity.
Identifier: GO:0042813
Synonyms: Wnt-activated receptor activity
Parent terms: is a transmembrane signaling receptor activity
Aspect: molecular function
Evidence codes: IBA biological aspect of ancestor; IDA direct assay; IEA electronic annotation; IGI genetic interaction; TAS traceable author statement

Genes annotated directly (4):
- arr (arrow): enables, IDA PMID:16530179; IEA
- drl (derailed): enables, TAS (has input Wnt5) PMID:20004982; IDA (has input Wnt5) PMID:23979591
- fz (frizzled): enables, IDA (has input wg; part of canonical Wnt signaling pathway; occurs in plasma membrane; causally upstream of chitin-based larval cuticle pattern formation; part of segment polarity determination) PMID:16163385; IBA
- fz2 (frizzled 2): enables, IGI with wg (part of canonical Wnt signaling pathway; has input wg) PMID:12729465; IDA (has input wg; part of canonical Wnt signaling pathway) PMID:15459103; IDA PMID:16530179; IDA (has input wg; part of canonical Wnt signaling pathway; occurs in plasma membrane) PMID:8717036; 2 more
